SHOX (SHOX homeobox)
Homo sapiens, ChEA3 tissue library, retina

Content: genes co-expressed with the factor in samples of this tissue

Co-expressed genes (300):
GCNT3, ATP10B, SLC11A1, MACC1, EMX2, LAIR1, RP5-1000K24.2, AL596220.1, UGT1A1, MS4A10, BTNL9, RHOH, SCML4, ABO, DNASE1L3, IKZF3, ITK, ANKS4B, TAC4, SHISAL2A, C5AR1, PLA2G7, PPP5D1P, PLA2G4D, RPL3L,
AC073065.3, RP11-402K9.1, PCDHB1, FFAR4, ATAD3C, TMPRSS11BNL, ALPK1, ANKLE1, RP11-307A17.2, GRHL2, MS4A2, ASB4, PPIAL4G, SLC19A3, KIR3DX1, RP11-15G8.1, IL12RB1, ANKRD20A3P, AL354828.1, NECTIN4-AS1, TMEM213, TMPRSS13, ACP3, AC079753.4, LST1,
CD226, LRRC74B, TCAF2, FAM180B, CORIN, CCL5, POTEC, CHST12, GDPGP1, VWA3B, ATP5MGL, ACSM2B, MROH7, TMEM78, HYKK, C10orf53, NOS1, OR7A5, ZC3H12D, TPH2, FBXO24, RGS13, ADAM29, GOLGA2P11, C4orf36,
AC004980.9, SLC38A6, NLRP11, ABCC9, IDO2, USHBP1, KLHL6, LPAL2, OR11A1, LHFPL5, KIF6, RP11-74M13.4, KLK2, KRT26, MGAT4C, SLC14A2, CTC-281F24.3, GLIPR1L2, CCT6B, CFAP251, SUCLG2P4, LINC02898, AGBL1, OR7E94P, TMC2,
FAM153B, NHSL2, GNRHR2, FFAR2, CEACAM22P, DUX4, FAM221A, ITIH6, RP11-9J18.1, CD180, MYCBPAP, MUCL3, ACSM5P1, RP11-229P13.2, C5AR2, DAPK2, TMEM236, USP17L11, RP11-159F24.2, KCNMB1, IFIT2, RP11-58E21.1, AL356289.1, SLC35E3, CHST6,
SPC25, HERC2P5, SIGLEC10, RNF125, RP11-153M7.3, TARM1, SKINT1L, SYCP1, MOGAT3, CYLC2, CPN2, MTCO3P17, UGT2B15, KIAA2012, MX2, B4GALT4, ACKR2, MEFV, NAALADL2, KCNJ5, DNAH3, SLC2A5, EFCAB11, HLA-F, REXO1L1P,
TOGARAM2, HERC2P8, STRC, PIK3C2G, IGFL2, ANKRD20A19P, SHC4, AC156455.2, IL36B, NXNL2, ARL11, CD1A, CYP4F3, CAPS, KCNJ15, EPPIN, HTR3B, ANXA13, ZNF556, APELA, SHE, SLC9A4, UGT2A1, C2orf81, LRRC77P,
FAM153CP, GPX6, RP11-169D4.4, ADGRF1, BST1, ALG11, TNFRSF9, WHAMMP2, CATSPERB, IQCF3, GRAMD4P3, ACSM2A, TSLIG3C, SCIMP, CTD-2521M24.4, ADAMTS4, TRPV3, OTOA, CFAP54, CCDC162P, GALR1, PRND, HSP90AB7P, PLIN5, ADH4,
FCN1, FCGR2B, OLR1, FAM169BP, GYG2P1, MTND6P14, KLHL33, RP11-368M16.3, CCDC122, FUT2, KLRK1, SPINK9, PKHD1L1, OR1C1, RP11-286N22.8, DPPA4, MARK2P4, TECRL, SPATA17, AL049794.1, DNAH12, DIPK2B, WFDC11, PCDHA4, PRKCH,
AL138479.3, DYNAP, ANKRD30B, COL28A1, COL6A5, CYP4F8, XAF1, PTPRC, IQCF1, SH2D3A, MTCO3P13, CCL22, RP11-104C4.6, FAM120C, OR4A14P, MARVELD3, APOL4, BTBD19, VNN3P, MTCO2P12, OLA1P3, CYP4F11, FAM124B, CA5A, AC016712.1,
RP11-551L14.4, AL023806.1, CDH26, GOLGA6L7, CNR2, CCNYL2, ELAPOR1, LMNTD1, LDHAL6CP, GSTO2, NCKAP1L, CYB5R4, GTSF1, POU2AF1, NANOG, SULT1B1, GIMAP1, GBP4, APOB, SIGLEC8, SPINK1, AP002962.1, TRPM8, ST13P12, HNRNPA1P54,
TMEM182, TBC1D8B, HTN3, EFCAB5, MYO1F, OPRM1, HELB, TIE1, MCM9, TMEM212, MTND5P32, LCN15, AC079248.1, CYSLTR1, RP3-499B10.3, RP11-15J10.8, TDRD12, B3GALT5, CD84, FBXO15, EXOC3L4, KCNJ6, SPP2, CYP46A1, SPN
